E2F1 messenger RNA (E2F1 mRNA)
Therapeutic Target Database, literature-reported target

Gene: E2F1
Synonyms: pRB-binding protein E2F-1 (mRNA); Transcription factor E2F1 (mRNA); Retinoblastoma-binding protein 3 (mRNA); Retinoblastoma-associated protein 1 (mRNA); RBBP3 (mRNA); RBBP-3 (mRNA); RBAP-1 (mRNA); PBR3 (mRNA); E2F-1 (mRNA)
Class: mRNA target
Function: The DRTF1/E2F complex functions in the control of cell-cycle progression from G1 to S phase. E2F1 binds preferentially RB1 in a cell-cycle dependent manner. It can mediate both cell proliferation and TP53/p53-dependent apoptosis. Blocks adipocyte differentiation by binding to specific promoters repressing CEBPA binding to its target gene promoters. Positively regulates transcription of RRP1B. Transcription activator that binds DNA cooperatively with DP proteins through the E2 recognition site, 5'-TTTC[CG]CGC-3' found in the promoter region of a number of genes whose products are involved in cell cycle regulation or in DNA replication.

Drugs by highest clinical status
Investigative: ISIS 113048; ISIS 113020; ISIS 113022; ISIS 113019; ISIS 113021
